PALMD (Homo sapiens): relations recorded in MSigDB transcription factor motif sets

PALMD has its expression controlled by FOXA1; FOXF2; FOXI1; FOXJ1; FOXO4; NF1; POU2F1; REPIN1; SRY; ZHX2.